microspike assembly
Mus musculus, Gene Ontology annotations

Formation of a microspike, a dynamic, actin-rich projection extending from the surface of a migrating animal cell.

Identifier: GO:0030035
Synonyms: microspike biosynthesis; microspike formation
Parent terms: is a plasma membrane bounded cell projection assembly
Aspect: biological process
Evidence codes: IDA direct assay; IEA electronic annotation; ISO sequence orthology; ISS sequence or structural similarity

Genes annotated directly (4):
- Abl1 (Abl proto-oncogene 1, non-receptor tyrosine kinase): acts upstream of or within, IDA PMID:11864995
- Actn2 (actinin alpha 2): involved in, IEA; ISO
- Fgd4 (FYVE, RhoGEF and PH domain containing 4): acts upstream of or within, IDA PMID:11527409
- Fscn1 (fascin actin-bundling protein 1): involved in, ISS; IEA; ISO
